# PMC2768990__F2

Organism: Homo sapiens
Source: Harmonizome dataset PFOCR Pathway Figure Associations 2024
Set type: pathway
Association: protein-pathway associations extracted from figures in published literature
Measurement: association by literature curation

BANs of differentially expressed genes in common between cell lines (Pathway Figure Optical Character Recognition, )

Genes (14):
- CADPS2 (calcium dependent secretion activator 2)
- DAB2 (DAB adaptor protein 2)
- DHFR (dihydrofolate reductase)
- FGF19 (fibroblast growth factor 19)
- FXYD3 (FXYD domain containing ion transport regulator 3)
- GLIPR1 (GLI pathogenesis related 1)
- IFI16 (interferon gamma inducible protein 16)
- KRT17 (keratin 17)
- LIPG (lipase G, endothelial type)
- PIK3R3 (phosphoinositide-3-kinase regulatory subunit 3)
- SLC26A2 (solute carrier family 26 member 2)
- SNTB1 (syntrophin beta 1)
- SSBP2 (single stranded DNA binding protein 2)
- TAGLN (transgelin)

Study: PMC2768990
Link: https://pfocr.wikipathways.org/figures/PMC2768990__F2.html
